Gene set: protein mannosylation (GO:0035268)
Species: Danio rerio
Database: FishEnrichr library GO Biological Process 2018
Set type: genes annotated to a Gene Ontology biological process

Genes (11):
- b4gat1 (beta-1,4-glucuronyltransferase 1)
- crppa (CDP-L-ribitol pyrophosphorylase A)
- dpm1 (dolichyl-phosphate mannosyltransferase subunit 1, catalytic)
- dpy19l1l (dpy-19-like 1, like (H. sapiens))
- dpy19l3 (dpy-19 like C-mannosyltransferase 3)
- large1 (LARGE xylosyl- and glucuronyltransferase 1)
- large2 (LARGE xylosyl- and glucuronyltransferase 2)
- pomgnt2 (protein O-linked mannose N-acetylglucosaminyltransferase 2 (beta 1,4-))
- pomt1 (protein-O-mannosyltransferase 1)
- pomt2 (protein-O-mannosyltransferase 2)
- rxylt1 (ribitol xylosyltransferase 1)
